Transcription factor: DAL80 (Dal80p)
Organism: Saccharomyces cerevisiae
Source: TFLink, small- and large-scale evidence

Targets (351):
ABF1, ABZ1, ABZ2, ACS2, ADH7, ADP1, AGP1, AHA1, AHP1, AIM25, AMF1, ANR2, APD1, APP1, APT2, AQR1, AQY1, ARB1, ARF3, ARG8, ARG80, ARL1, ARO1, ARO10, ARO9,
ARP9, ASP3-1, ATG39, ATP1, AVT4, BAT2, BIM1, BNR1, CAM1, CAN1, CAP1, CAR1, CCA1, CCC1, CDC6, CDC73, CIN1, COA2, COQ6, COX19, COX4, CPS1, CPT1, CRP1, CSE4,
CTS1, CTT1, CYC8, CYT1, DAL1, DAL2, DAL3, DAL4, DAL5, DAL7, DAL80, DBP6, DCG1, DCN1, DCP2, DDR2, DIG1, DOS2, DUR1, DUR3, EHT1, ELO1, EMP46, ERG5, FAR1,
FAS1, FBP1, FES1, FKS1, FOL1, FRS2, FUI1, FUR4, FYV6, GAP1, GAS1, GAT1, GAT2, GCD6, GDB1, GDH1, GDH3, GDS1, GIC2, GID8, GLE2, GLY1, GND2, GPI14, GPT2,
GPX2, GTR1, GUP2, GZF3, HAA1, HAT1, HIF1, HIT1, HOM3, HOM6, HOR7, HPA3, HSC82, HSH49, HSP12, HSP78, HXT14, HXT3, ICT1, IES6, IFM1, IPT1, IZH1, KNH1, KRE33,
KRE6, KRE9, LAC1, LCB5, LEU4, LIN1, LOH1, LST8, LYS21, MAE1, MAG2, MAK16, MATALPHA1, MATALPHA2, MCA1, MCH5, MDH2, MDJ1, MED4, MEP1, MEP2, MEP3, MET30, MET4, MGA2,
MGT1, MIC27, MID2, MIT1, MLS1, MNN4, MOT3, MRH4, MRP13, MRPL35, MRPL4, MRPS18, MRS3, MSB2, MSC6, MSR1, MSS1, MUM2, NDE1, NGL1, NPR2, NPT1, NRG1, NRK1, NSL1,
NTG2, OCA1, OCA5, OCA6, OLE1, OPI1, OPY1, PAC10, PAU12, PAU22, PAU4, PCK1, PCL1, PDC1, PDR15, PEP4, PEP8, PET111, PET127, PET18, PET9, PEX12, PEX27, PEX28, PGK1,
PHM6, PHM8, PHO11, PHO12, PHO3, PHO5, PHO8, PHO89, PIB1, PIL1, PKH1, PMA1, PMP1, PNC1, POP8, POT1, PRE7, PRI1, PRM4, PRM7, PRO2, PRP3, PRP38, PUB1, PUF3,
PUG1, PUT1, PUT2, PUT4, PYC1, RAD16, RAD23, RBA50, RCE1, REC104, RGI2, RIB3, RMD6, RMI1, RNH1, RNR4, ROX1, RPH1, RPL15B, RPL25, RPL36B, RPL5, RPN14, RPS0B, RPS11B,
RPS20, RPS3, RPS7B, RRM3, RRT2, RSM26, RTK1, RTT101, SAT4, SDH6, SDS23, SEC8, SEN2, SGA1, SHR5, SIP3, SIS1, SKG6, SKS1, SMB1, SMP1, SNA2, SND3, SNF11, SNF6,
SNG1, SNQ2, SOK2, SPL2, SPO20, SPS22, SPT6, SRL2, SSA2, SSE1, STE4, SUR1, SWI1, SYG1, TAD3, TBS1, TCM62, TEA1, TEC1, TEF1, TFA1, TFB2, THI21, THI73, TIR1,
TMT1, TOG1, TOS4, TPO1, TRM13, TVP23, TY1A-DR3, TY1A-DR5, TY1A-MR1, TY1A-PR3, TY1B-DR3, TY1B-DR5, TY1B-MR1, TY1B-PR3, TY2A-OR1, TY2B-OR1, TY5A, TYR1, UBA2, UBI4, UBP2, UGA1, UGA2, UGA4, URA1,
URA2, URA6, UTH1, UTP5, VHR1, VID24, VPH2, VTC1, WHI2, WSC4, XBP1, YAT2, YCK1, YCK3, YEH1, YGK3, YHI9, YHK8, YJU3, YNG1, YPP1, YRF1-1, YRF1-2, YRF1-6, ZPR1,
ZWF1
